Organism: Homo sapiens
Source: Human Reference Atlas ASCT+B tables
Organ: kidney
References: PMID:31249312, PMCID:PMC6597610; https://doi.org/10.1038/s41467-019-10861-2; PMID:32358040; https://doi.org/10.1681/ASN.2020010071

Gene markers (2):
SLC12A3 TRPM6

Protein markers (1):
- SLC12A3 (solute carrier family 12 member 3)

Cell type: Distal Convoluted Tubule Cell Type 1, kidney
Located in: Distal Convolution
